GO term: regulation of p38MAPK cascade
Species: Sus scrofa
Database: Gene Ontology annotations
Description: Any process that modulates the frequency, rate or extent of p38MAPK cascade.
Identifier: GO:1900744
Synonyms: regulation of p38 cascade; regulation of p38 MAPK cascade
Parent terms: is a regulation of MAPK cascade
Regulates: regulates p38MAPK cascade
Child terms with annotated genes: positive regulation of p38MAPK cascade (13); negative regulation of p38MAPK cascade (7)
Aspect: biological process
Evidence codes: IEA electronic annotation

Genes annotated directly (3):
- DAB2IP (DAB2 interacting protein): involved in, IEA
- PHLPP1 (PH domain and leucine rich repeat protein phosphatase 1): involved in, IEA
- AGER (advanced glycosylation end-product specific receptor): involved in, IEA

Further genes annotated to more specific terms (19):
DSC2, DUSP10, PTPN22, DUSP1, DSG3, RELL1, HAND2, LEP, PJA2, TREM2, BMP2, MAP3K4, ARHGEF2, GADD45A, SPHK1, EZR, RELL2, CYLD, MFHAS1
